# developmental and epileptic encephalopathy 29

Organism: Saccharomyces cerevisiae S288C
Source: Alliance of Genome Resources disease annotations
Evidence codes: IEA electronic annotation

A developmental and epileptic encephalopathy characterized by onset in the first months of life of refractory myoclonic seizures, poor overall growth, congenital microcephaly with cerebral atrophy and impaired myelination on brain imaging, spasticity with abnormal movements, peripheral neuropathy, and poor visual fixation that has material basis in homozygous or compound heterozygous mutation in the AARS1 gene on chromosome 16q22.

Associated genes (1):
- ALA1 (alanine--tRNA ligase): implicated via orthology, IEA based on AARS1 (Hsa)

Identifier: DOID:0080451
Synonyms: DEE29; early infantile epileptic encephalopathy 29; EIEE29
Parent terms: is a early infantile epileptic encephalopathy; is a autosomal recessive disease; is a developmental and epileptic encephalopathy
